ciliary neurotrophic factor receptor binding (GO:0005127)
Homo sapiens, miEAA, GO Annotations indirect mature

microRNAs (213):
hsa-miR-548l hsa-miR-20b-3p hsa-miR-1252-3p hsa-miR-129-2-3p hsa-miR-767-5p hsa-miR-493-3p hsa-miR-548aq-5p hsa-miR-3658 hsa-miR-548am-5p hsa-miR-590-3p hsa-miR-548i hsa-miR-548w hsa-miR-4766-3p hsa-miR-3130-3p hsa-miR-4455 hsa-miR-223-5p hsa-miR-124-3p hsa-miR-26b-5p hsa-miR-548k hsa-miR-302f hsa-miR-4678 hsa-miR-100-3p hsa-miR-3120-3p hsa-miR-142-3p hsa-miR-377-5p
hsa-miR-6074 hsa-miR-615-3p hsa-miR-3150a-3p hsa-miR-504-5p hsa-miR-25-3p hsa-miR-26b-3p hsa-miR-574-5p hsa-miR-6086 hsa-miR-190a-3p hsa-miR-559 hsa-miR-5697 hsa-miR-129-1-3p hsa-miR-363-3p hsa-miR-302c-3p hsa-miR-573 hsa-miR-512-3p hsa-miR-4271 hsa-miR-375-3p hsa-miR-4272 hsa-miR-548y hsa-miR-30d-5p hsa-miR-548d-5p hsa-miR-8054 hsa-miR-6810-5p hsa-miR-184
hsa-miR-2110 hsa-miR-362-3p hsa-miR-134-5p hsa-miR-4328 hsa-miR-7-2-3p hsa-miR-8485 hsa-miR-4661-5p hsa-miR-3941 hsa-miR-4804-3p hsa-miR-511-3p hsa-miR-548c-5p hsa-miR-455-3p hsa-miR-6791-5p hsa-miR-6083 hsa-miR-1-3p hsa-miR-367-3p hsa-miR-4725-5p hsa-miR-4785 hsa-miR-6864-5p hsa-miR-32-5p hsa-miR-342-5p hsa-miR-103a-2-5p hsa-miR-4760-3p hsa-miR-548as-5p hsa-miR-6126
hsa-miR-608 hsa-miR-377-3p hsa-miR-488-5p hsa-miR-181b-2-3p hsa-miR-30e-5p hsa-miR-1277-5p hsa-miR-6499-3p hsa-miR-6737-5p hsa-miR-6818-5p hsa-miR-5011-5p hsa-miR-548ak hsa-miR-1183 hsa-miR-2355-3p hsa-miR-548b-5p hsa-miR-892a hsa-miR-520f-3p hsa-miR-548ap-5p hsa-miR-6867-5p hsa-miR-6507-3p hsa-miR-1228-3p hsa-miR-548ar-5p hsa-miR-551b-5p hsa-miR-4651 hsa-miR-218-5p hsa-miR-125b-5p
hsa-miR-27b-3p hsa-miR-603 hsa-miR-4664-5p hsa-miR-548au-5p hsa-miR-4778-5p hsa-miR-5589-3p hsa-miR-342-3p hsa-miR-548o-5p hsa-miR-30b-5p hsa-miR-5003-3p hsa-miR-7155-5p hsa-miR-3681-3p hsa-miR-676-3p hsa-miR-98-5p hsa-miR-450a-2-3p hsa-miR-499a-3p hsa-miR-4789-5p hsa-miR-203a-3p hsa-miR-212-3p hsa-miR-329-3p hsa-miR-144-3p hsa-miR-526b-5p hsa-miR-7852-3p hsa-miR-658 hsa-miR-548a-5p
hsa-miR-3616-5p hsa-miR-190a-5p hsa-miR-216a-3p hsa-miR-548bb-5p hsa-miR-1208 hsa-miR-6760-3p hsa-miR-548j-5p hsa-miR-3137 hsa-miR-101-3p hsa-miR-6819-5p hsa-miR-125a-5p hsa-miR-3942-5p hsa-miR-6812-5p hsa-miR-6820-3p hsa-miR-7977 hsa-miR-92b-3p hsa-miR-4473 hsa-miR-1296-5p hsa-miR-3924 hsa-miR-4795-5p hsa-miR-4284 hsa-miR-449b-3p hsa-miR-516b-5p hsa-miR-340-5p hsa-miR-653-3p
hsa-miR-24-3p hsa-miR-6516-5p hsa-miR-331-5p hsa-miR-4720-3p hsa-miR-548av-5p hsa-miR-7-1-3p hsa-miR-4782-5p hsa-miR-8060 hsa-miR-4292 hsa-miR-3622b-5p hsa-miR-3927-5p hsa-miR-192-5p hsa-miR-190b-5p hsa-miR-4420 hsa-miR-5010-3p hsa-miR-30c-5p hsa-miR-92a-3p hsa-miR-4725-3p hsa-miR-215-5p hsa-miR-6073 hsa-miR-548ab hsa-miR-21-5p hsa-miR-3908 hsa-miR-548ad-5p hsa-miR-4650-3p
hsa-miR-548p hsa-miR-128-3p hsa-miR-132-3p hsa-miR-219b-3p hsa-miR-30a-5p hsa-miR-3118 hsa-miR-548h-5p hsa-miR-6747-5p hsa-miR-335-5p hsa-miR-1303 hsa-miR-451b hsa-miR-3614-3p hsa-miR-4252 hsa-miR-548ay-5p hsa-miR-3164 hsa-miR-6807-5p hsa-miR-5706 hsa-miR-147a hsa-miR-27a-3p hsa-miR-3177-5p hsa-miR-3189-3p hsa-miR-3692-3p hsa-miR-4729 hsa-miR-4635 hsa-miR-4804-5p
hsa-miR-4501 hsa-miR-4304 hsa-miR-181b-3p hsa-miR-6763-5p hsa-miR-513a-5p hsa-miR-6780b-5p hsa-miR-3192-5p hsa-miR-548ae-5p hsa-miR-8068 hsa-miR-4703-5p hsa-miR-6857-5p hsa-miR-25-5p hsa-miR-223-3p
